detection of temperature stimulus involved in sensory perception of pain
Sus scrofa, Gene Ontology annotations

The series of events involved in the perception of pain in which a temperature stimulus is received and converted into a molecular signal.

Identifier: GO:0050965
Synonyms: perception of pain, detection of temperature stimulus; perception of pain, sensory detection of temperature stimulus; perception of pain, sensory transduction of temperature stimulus; sensory detection of temperature stimulus during perception of pain; sensory detection of thermal stimulus during sensory perception of pain; sensory perception of pain, sensory detection of thermal stimulus
Parent terms: is a detection of temperature stimulus involved in sensory perception; part of sensory perception of pain
Aspect: biological process
Evidence codes: IEA electronic annotation

Genes annotated directly: involved in, IEA (5):
- SCN11A (sodium voltage-gated channel alpha subunit 11)
- EPHB1 (EPH receptor B1)
- SCN10A (sodium voltage-gated channel alpha subunit 10)
- MMP24 (matrix metallopeptidase 24)
- TRPV1 (transient receptor potential cation channel subfamily V member 1)
